Relations of Homo sapiens PHKB in curated interaction databases, through Pathway Commons

PHKB interacts with ADISSP (IntAct/BioGRID/HPRD) [PMID 16189514]; AURKB (BioGRID) [PMID 23443559, 31586073]; BAP1 (BioGRID) [PMID 35446349]; BRAF (IntAct/BioGRID) [PMID 17979178]; C2CD4B (BioGRID) [PMID 33961781]; CALM1 (BioGRID) [PMID 2853949, 33961781, 35271311]; CALM2 (BioGRID) [PMID 2853949, 33961781, 35271311]; CALM3 (BioGRID) [PMID 2853949, 33961781, 35271311]; CAMK2B (IntAct/BioGRID) [PMID 25416956, 36736316]; CAMK2D (BioGRID) [PMID 36736316]; CAMK2G (BioGRID) [PMID 36736316]; CARTPT (BioGRID) [PMID 33961781]; CDK3 (BioGRID) [PMID 36736316]; CORO1B (BioGRID) [PMID 26344197]; CORO1C (BioGRID) [PMID 26344197]; DCP2 (BioGRID) [PMID 24778252]; DOK4 (IntAct/BioGRID) [PMID 26186194, 28514442, 33961781]; DYNC1I2 (BioGRID) [PMID 28718761]; DYRK2 (IntAct) [PMID 32707033]; EEF1AKMT3 (BioGRID) [PMID 33961781]; EYA2 (BioGRID) [PMID 27432908]; FGF12 (BioGRID) [PMID 33961781]; HERC2 (IntAct/BioGRID) [PMID 25476789, 29426014]; HNF4A (BIND) [PMID 14988562]; HNRNPC (IntAct/BioGRID/HPRD) [PMID 16189514].
PHKB interacts with HNRNPL (BioGRID) [PMID 28611215]; KIAA1549 (BioGRID) [PMID 17979178]; LGALS3BP (IntAct/BioGRID) [PMID 28514442, 33961781]; LNPK (BioGRID) [PMID 35120648]; LRRC31 (BioGRID) [PMID 33005030]; MAGEA3 (BioGRID) [PMID 31267705]; MED23 (IntAct/BioGRID) [PMID 25281560]; MPPED1 (IntAct/BioGRID) [PMID 26186194, 28514442, 33961781]; NTRK1 (BioGRID) [PMID 25921289]; PARP1 (BioGRID) [PMID 35013556]; PASK (IntAct) [PMID 21418524]; PHKA2 (IntAct/BioGRID) [PMID 32296183, 33961781]; PHKG2 (IntAct/BioGRID) [PMID 26496610, 28514442, 32707033, 33961781, 35271311, 36736316]; PLEKHA4 (BioGRID) [PMID 31091453]; PPP1R3C (IntAct/BioGRID) [PMID 28330616]; PRMT1 (BioGRID) [PMID 34728620]; PTPRT (IntAct/BioGRID) [PMID 27880917]; PXK (BioGRID) [PMID 33961781]; RAMP1 (BioGRID) [PMID 33961781]; RAVER1 (BioGRID) [PMID 22939629]; RBBP5 (BioGRID) [PMID 35831314]; SAP18 (BioGRID) [PMID 33961781]; SLU7 (BioGRID) [PMID 33961781]; STK3 (BioGRID) [PMID 36736316]; STK33 (BioGRID) [PMID 36736316].
PHKB interacts with STK4 (BioGRID) [PMID 36736316]; TAF1 (BIND) [PMID 12808131]; TIPARP (BioGRID) [PMID 35439318]; TP53 (BioGRID) [PMID 23443559]; TRIM67 (BioGRID) [PMID 36215168]; TULP3 (IntAct/BioGRID) [PMID 28514442, 33961781]; UBE3A (BioGRID) [PMID 16051665]; VARS1 (IntAct/BioGRID) [PMID 30021884]; VBP1 (IntAct/BioGRID) [PMID 28514442, 33961781]; VIRMA (BioGRID) [PMID 29507755]; ZHX1-C8orf76 (BioGRID) [PMID 33961781]; ZRANB1 (BioGRID) [PMID 35944360].
PHKB is in a complex with CALM1 (CORUM) [PMID 22964223]; CALM2 (CORUM) [PMID 22964223]; CALM3 (CORUM) [PMID 22964223]; PHKA1 (CORUM) [PMID 22964223]; PHKG1 (CORUM) [PMID 22964223].